microRNA set: SLC20A1
Species: Homo sapiens
Database: miEAA, NPInter mature

microRNAs (138):
- hsa-miR-543
- hsa-miR-548d-3p
- hsa-miR-548s
- hsa-miR-3140-3p
- hsa-miR-548n
- hsa-miR-548a-5p
- hsa-miR-98-5p
- hsa-miR-4322
- hsa-miR-127-3p
- hsa-miR-466
- hsa-miR-4305
- hsa-miR-181b-5p
- hsa-miR-130a-3p
- hsa-miR-4281
- hsa-miR-23a-3p
- hsa-miR-3145-3p
- hsa-miR-562
- hsa-miR-3122
- hsa-miR-208a-3p
- hsa-miR-329-3p
- hsa-miR-424-3p
- hsa-miR-888-3p
- hsa-miR-3119
- hsa-miR-548w
- hsa-miR-214-3p
- hsa-miR-4293
- hsa-miR-570-3p
- hsa-miR-381-3p
- hsa-miR-181d-5p
- hsa-miR-941
- hsa-miR-95-3p
- hsa-miR-337-3p
- hsa-miR-7153-5p
- hsa-miR-4458
- hsa-miR-548h-5p
- hsa-miR-4500
- hsa-miR-411-3p
- hsa-miR-320e
- hsa-miR-4298
- hsa-miR-3144-3p
- hsa-miR-219a-2-3p
- hsa-miR-30d-3p
- hsa-miR-320d
- hsa-miR-575
- hsa-miR-138-2-3p
- hsa-miR-208b-3p
- hsa-miR-382-3p
- hsa-miR-1279
- hsa-miR-298
- hsa-miR-320b
- hsa-miR-761
- hsa-miR-196a-3p
- hsa-miR-379-3p
- hsa-miR-505-3p
- hsa-miR-100-3p
- hsa-miR-4257
- hsa-miR-498-5p
- hsa-miR-196b-3p
- hsa-miR-605-5p
- hsa-miR-497-3p
- hsa-miR-374b-3p
- hsa-miR-193b-3p
- hsa-miR-548j-5p
- hsa-miR-514b-3p
- hsa-miR-216a-3p
- hsa-miR-181c-3p
- hsa-miR-1304-5p
- hsa-miR-650
- hsa-miR-4299
- hsa-miR-103a-2-5p
- hsa-miR-596
- hsa-miR-514a-3p
- hsa-miR-135b-3p
- hsa-miR-935
- hsa-miR-129-2-3p
- hsa-miR-936
- hsa-miR-1302
- hsa-miR-590-3p
- hsa-miR-320c
- hsa-miR-138-1-3p
- hsa-miR-548k
- hsa-miR-548c-3p
- hsa-miR-1914-3p
- hsa-miR-181a-3p
- hsa-miR-362-3p
- hsa-miR-3529-5p
- hsa-miR-4262
- hsa-miR-3132
- hsa-miR-1303
- hsa-miR-623
- hsa-miR-125b-2-3p
- hsa-miR-671-3p
- hsa-miR-23b-3p
- hsa-miR-323a-3p
- hsa-miR-513b-5p
- hsa-miR-1256
- hsa-miR-4329
- hsa-miR-548b-3p
- hsa-miR-3123
- hsa-miR-548t-5p
- hsa-miR-548l
- hsa-miR-1283
- hsa-miR-4291
- hsa-miR-1244
- hsa-miR-202-3p
- hsa-miR-20b-3p
- hsa-miR-4274
- hsa-miR-3188
- hsa-miR-645
- hsa-miR-494-3p
- hsa-miR-583
- hsa-miR-624-3p
- hsa-miR-664a-3p
- hsa-miR-539-5p
- hsa-miR-186-3p
- hsa-miR-30a-3p
- hsa-miR-1226-3p
- hsa-miR-655-3p
- hsa-miR-300
- hsa-miR-30e-3p
- hsa-miR-548i
- hsa-miR-4429
- hsa-miR-3137
- hsa-miR-548p
- hsa-miR-330-3p
- hsa-miR-1183
- hsa-miR-1252-5p
- hsa-miR-371a-3p
- hsa-miR-188-3p
- hsa-miR-324-3p
- hsa-miR-101-3p
- hsa-miR-223-3p
- hsa-miR-558
- hsa-miR-1911-3p
- hsa-miR-339-3p
- hsa-miR-559
- hsa-miR-192-3p
- hsa-miR-25-3p
